GO term: glycerol-3-phosphate dehydrogenase [NAD(P)+] activity
Species: Escherichia coli K-12
Database: Gene Ontology annotations
Description: Catalysis of the reaction: sn-glycerol 3-phosphate + NAD(P)+ = glycerone phosphate + NAD(P)H + H+.
Identifier: GO:0047952
Synonyms: glycerol phosphate dehydrogenase (nicotinamide adenine dinucleotide (phosphate)) activity; glycerol-3-phosphate dehydrogenase (NAD(P)+) activity
Parent terms: is a oxidoreductase activity, acting on the CH-OH group of donors, NAD or NADP as acceptor
Child terms with annotated genes: glycerol-3-phosphate dehydrogenase (NAD+) activity (1); glycerol-3-phosphate dehydrogenase (NADP+) activity (1)
Aspect: molecular function
Evidence codes: IBA biological aspect of ancestor; IDA direct assay; IEA electronic annotation; IMP mutant phenotype

Genes annotated directly (1):
- gpsA (glycerol-3-phosphate dehydrogenase): enables, IDA PMID:28326; IDA PMID:355254; IMP PMID:4597451; IEA; 1 more
